Gene set: Heart-L1-Pericyte
Species: Homo sapiens
Database: Enrichr library Azimuth 2023
Set type: marker genes of a cell type
Resource: https://azimuth.hubmapconsortium.org/

Genes (9):
ABCC9, AGT, DLC1, EGFLAM, EPS8, FRMD3, GUCY1A2, PDGFRB, PLA2G5
